# PMC7600158 F1

Organism: Homo sapiens
Source: Enrichr library PFOCR Pathways 2023
Set type: genes read from a pathway figure of a published paper
Resource: https://pfocr.wikipathways.org/

Genes (12):
- NDRG2 (NDRG family member 2)
- APC (APC regulator of Wnt signaling pathway)
- STAT3 (signal transducer and activator of transcription 3)
- HIF3A (hypoxia inducible factor 3 subunit alpha)
- PDK1 (pyruvate dehydrogenase kinase 1)
- PTEN (phosphatase and tensin homolog)
- LIF (LIF interleukin 6 family cytokine)
- NF2 (NF2, moesin-ezrin-radixin like (MERLIN) tumor suppressor)
- SRC (SRC proto-oncogene, non-receptor tyrosine kinase)
- CLOCK (clock circadian regulator)
- PLP2 (proteolipid protein 2)
- GSK3B (glycogen synthase kinase 3 beta)

Study: PMC7600158
